Set: PMC6067656 F1
Species: Homo sapiens
Database: Enrichr library PFOCR Pathways 2023
Study: PMC6067656
Set type: genes read from a pathway figure of a published paper
Resource: https://pfocr.wikipathways.org/

Genes (10):
- CYP17A1 (cytochrome P450 family 17 subfamily A member 1)
- HSD3B2 (hydroxy-delta-5-steroid dehydrogenase, 3 beta- and steroid delta-isomerase 2)
- HSD3B1 (hydroxy-delta-5-steroid dehydrogenase, 3 beta- and steroid delta-isomerase 1)
- CYP21A2 (cytochrome P450 family 21 subfamily A member 2)
- POR (cytochrome p450 oxidoreductase)
- PAPSS2 (3'-phosphoadenosine 5'-phosphosulfate synthase 2)
- SRD5A2 (steroid 5 alpha-reductase 2)
- CYP21A1
- HSD17B3 (hydroxysteroid 17-beta dehydrogenase 3)
- CYP11A1 (cytochrome P450 family 11 subfamily A member 1)
